# PMC3504641 F1

Organism: Homo sapiens
Source: Enrichr library PFOCR Pathways 2023
Set type: genes read from a pathway figure of a published paper
Resource: https://pfocr.wikipathways.org/

Genes (9):
- CYP51A1 (cytochrome P450 family 51 subfamily A member 1)
- DHCR24 (24-dehydrocholesterol reductase)
- DHCR7 (7-dehydrocholesterol reductase)
- EBP (EBP cholestenol delta-isomerase)
- ERG28 (ergosterol biosynthesis 28 homolog)
- LSS (lanosterol synthase)
- NSDHL (NAD(P) dependent 3-beta-hydroxysteroid dehydrogenase NSDHL)
- SQLE (squalene epoxidase)
- TM7SF2 (transmembrane 7 superfamily member 2)

Study: PMC3504641
